abnormal platelet volume
Homo sapiens, Harmonizome dataset HPO Gene-Disease Associations

Anomalous size of platelets. Most normal sized platelets are 1.5 to 3 micrometers in diameter. Large platelets are 4 to 7 micrometers. Giant platelets are larger than 7 micrometers and usually 10 to 20 micrometers. (Human Phenotype Ontology, HP_0011876)

Link: http://compbio.charite.de/hpoweb/showterm?id=HP:0011876
Set type: phenotype
Association: gene-phenotype associations by mapping disease genes to disease phenotypes
Measurement: association by data aggregation

Genes (15):
ABCG5, ABCG8, ACTN1, CD36, FLNA, GP1BA, GP1BB, GP9, ITGA2B, ITGB3, LBR, MYH9, SC5D, SKIC3, WAS
